Phenotype: meiosis: delayed
Species: Saccharomyces cerevisiae S288C
Database: Saccharomyces Genome Database phenotype annotations
Description: A specialized cell division in which a single diploid cell undergoes two nuclear divisions following a single round of DNA replication in order to produce four daughter cells that contain half the number of chromosomes as the diploid cell.

Genes whose perturbation gives this phenotype (20):
- CSM4 (Csm4p): null, classical genetics PMID:18818742; null, classical genetics PMID:18818741; null, homozygous diploid, delay in meiosis I, based on SPB separation, compared to wt cells PMID:32967926
- CST9 (SUMO ligase CST9): reduction of function, classical genetics PMID:23593021
- DYN2 (dynein light chain): null, homozygous diploid, sporulation, marginal delay in meiosis with little effect on the number of cells undergoing meiosis after 24 hour PMID:37490041
- FUN30 (DNA-dependent ATPase FUN30): null, homozygous diploid, delays in meiotic replication, ds break formation, appearance of crossovers and completion of meioti PMID:39613969
- HFM1 (DNA helicase): reduction of function, homozygous diploid, modest, 1 hour delay in progression through meiosis I in contrast to the severe defect seen for the  PMID:41851108
- HPR1 (Hpr1p): null, homozygous diploid PMID:22878416
- IME4 (mRNA (N6-adenosine)-methyltransferase): null, homozygous diploid, minor delay in the initiation of meiotic DNA replication but severe delay in exit from meiotic G2/pr PMID:22685417; null, homozygous diploid, sporulation | synchronized, long delay in meiotic onset and overall decrease after 24 hours in the null mutant compared to wt, u PMID:35934316; null, homozygous diploid, delayed onset of meiosis in the catalytically inactive mutant relative to wt PMID:36422864; 3 more
- KAR4 (Kar4p): null, homozygous diploid, significant delay in meiosis in contrast to S288C where it is required PMID:37603553; null, homozygous diploid, sporulation, strong defect in meiosis with <40% completed meiotic divisions after 48 hours in sporulation media PMID:37490041
- MUM2 (Mum2p): null, homozygous diploid, progression into the meiotic divisions is delayed PMID:22685417; null, homozygous diploid, sporulation, strong defect in meiosis with <40% completed meiotic divisions after 48 hours in sporulation media PMID:37490041
- NDJ1 (Ndj1p): null, classical genetics PMID:18818742; null, classical genetics PMID:18818741
- PHO92 (mRNA-binding phosphate metabolism regulator): null, homozygous diploid, meiosis, delayed meiotic progression in the null mutant relative to wt PMID:24269006; null, homozygous diploid, sporulation | synchronized, delayed onset of meiosis in the null mutant using an SK1 derivative where IME1 expression is induced PMID:35934316; null, homozygous diploid, delayed onset of meiosis in the null mutant relative to wt; >50% less meiotic cells after 72 hours i PMID:36422864; 2 more
- RIM4 (Rim4p): reduction of function, homozygous diploid, moderate delays in meiotic progression after 12 hours in sporulation medium PMID:40997106; reduction of function, homozygous diploid, moderate delays in meiotic progression with a modest defect in meiotic completion after 24 hours in  PMID:40997106
- SEC2 (guanine nucleotide exchange factor SEC2): repressible, classical genetics, Delayed entry into meiosis I and II; conditional mutant (CLB2pr-SEC2) in which upstream promoter reg PMID:29293994
- SLX4 (Slx4p): null, classical genetics PMID:27172214
- SLZ1 (Slz1p): null, homozygous diploid, progression into the meiotic divisions is delayed, but less severe than what is observed in ime4-Δ a PMID:22685417; null, homozygous diploid, significant delay in meiosis in contrast to S288C where the requirement is greater PMID:37603553; null, homozygous diploid, sporulation, mild delay in meiosis PMID:37490041
- SPO11 (DNA topoisomerase (ATP-hydrolyzing)): reduction of function, classical genetics, meiotic divisions, MI and MII, are delayed PMID:33398171
- SPO16 (Spo16p): null, homozygous diploid PMID:18297071
- UME6 (DNA-binding transcriptional regulator UME6): unspecified, homozygous diploid, delayed nuclear divisions in both meiosis I and II PMID:17889668
- VIR1 (Vir1p): null, homozygous diploid, sporulation, strong defect in meiosis with <40% completed meiotic divisions after 48 hours in sporulation media PMID:37490041
- YVH1 (tyrosine protein phosphatase YVH1): null, homozygous diploid PMID:8896280
